# RP11-24C3.2

Organism: Homo sapiens
Source: miEAA, NPInter mature

microRNAs (5):
- hsa-miR-3064-3p
- hsa-miR-182-3p
- hsa-miR-31-5p
- hsa-miR-7-2-3p
- hsa-miR-494-3p
